Gene set: regulation of neuron differentiation (GO:0045664)
Species: Drosophila melanogaster
Database: FlyEnrichr library GO Biological Process 2018
Set type: genes annotated to a Gene Ontology biological process

Genes (15):
- BRWD3 (BRWD3)
- btd (buttonhead)
- cas (castor)
- CG7512 (uncharacterized protein)
- da (daughterless)
- emc (extra macrochaetae)
- HDAC1 (Histone deacetylase 1)
- hth (homothorax)
- lbe (ladybird early)
- lbl (ladybird late)
- mnb (minibrain)
- nerfin-1 (nervous fingers 1)
- neur (neuralized)
- pnt (pointed)
- pros (prospero)
